Transcription factor: ZNF649 (zinc finger protein 649)
Species: Homo sapiens
Database: ChEA3 tissue library, osteoblast
Content: genes co-expressed with the factor in samples of this tissue

Co-expressed genes (299):
ZNF614, MFAP3, MYNN, ZBTB6, SGPL1, CCDC126, EDIL3, RAP1GDS1, RC3H2, ARMC8, RANBP17, TGFBR1, DACT1, MIER3, FYTTD1, DHX36, MTMR6, ZNF420, AFAP1, RDX, PARVA, ABHD13, IDE, RAB3GAP1, SCYL2,
WNK3, ZNF35, ZNF551, FBXW11, ZNF613, WRN, AZIN1, TNKS2, ARHGAP42, RANBP6, PLS3, RNF19A, DESI2, COMMD2, PARG, IREB2, C5orf24, ATAD1, PAFAH1B1, ZNF45, SNX4, MTMR9, LARS1, TRAF6, KRAS,
PRKD3, AGTPBP1, RNGTT, PRKACB, PDIK1L, ZNF597, SLC1A4, WWP1, SLC38A1, SEPTIN11, HECTD2, ENAH, AASDHPPT, VCAN, PRR5L, ZNF416, CALHM5, ZNF454, ZNF507, FERMT2, MMGT1, STX12, NCKAP1, ZNF112, TRAF5,
ZBTB5, GNAQ, GAREM1, ABRAXAS2, ANKRD50, AMMECR1L, RPRD1A, PDZD8, ABCD3, RNF41, DPP8, HYCC1, SLC37A3, CPE, RAVER2, SLC25A12, RNF180, CSPP1, ALKBH8, PKNOX2, TMEM168, TMEM117, TTC23, ZBTB33, ZNF81,
PDLIM5, KPNA3, MTNAP1, RP11-835E18.4, CHUK, STK38L, ABHD17B, MMP16, ZHX1, ZFYVE16, KIF1B, KLHL42, SMARCA1, PHLDB2, SCAF11, ZNF322, TES, CNN3, ITCH, LRRC4C, GPD1L, KMT5B, ARMCX5, AC013461.1, VCL,
SHOC2, GSK3B, MSRB3, ZNF260, RP11-589M4.4, RNF217, ZSCAN21, ZFP69B, USP38, ZNF582, ZBTB10, ANKRD46, MRPS31P4, ZFP37, KLHL9, XPNPEP1, PRMT3, EIF4ENIF1, ZKSCAN2, ING3, ADSS2, DYNC1I2, ZMYND11, ZNF34, DICER1,
SUCLA2, MBLAC2, DTWD2, MCU, SPAST, LATS1, ZFP69, TDG, TARS1, ZFAND4, MAPK1, PGM3, DAAM1, ZNF30, SETMAR, LPP, DNAJB14, THUMPD3, NUDT11, FSTL1, RWDD4, OR2C3, CLASP2, HIVEP1, ZNF184,
SACS, ID4, ZNF548, SGMS2, NAP1L3, ZFR, AC092835.2, ABCE1, PALM2AKAP2, PAWR, TASOR2, ZNF136, LRP6, RP11-113D6.10, ZSCAN32, DUSP8, ZNF627, ZNF134, MAN1A2, ZNF624, GNPAT, ZNF566, KPNA1, SDC2, RAB23,
PAPSS1, ZNF146, COG5, PANK3, SMIM13, AP4E1, MTMR2, ZNF569, SHLD2, IARS1, ASNSD1, ZNF816, SLC35A5, LSM11, HIPK1, DPY19L3, OTUD6B, FHL1, PABPC4L, HERC2P10, ZNF154, RP11-701H24.9, CTTNBP2NL, INSYN1, PKDREJ,
FAR1, UBR1, AKT3, NMD3, CPSF2, NACAD, SPRTN, CUL5, FASTKD2, FBXO30, PRUNE2, NCBP1, MYLK4, SMARCAD1, BLTP3A, FCF1P2, MTHFD1L, DDI2, MBNL1, ANKRD13C, TSTD2, PCDHB15, ENOX2, DRD1, DPY19L4,
PPP1R8, DDX52, OSBPL11, VN1R83P, PLEKHA8, STK17A, CAPN7, CMTM6, LIG4, NEU3, RABGAP1, ABLIM1, KLHL28, SPARC, FBXL5, PTAR1, ZNF615, CCN2, ELMO2, ODR4, METTL4, MSANTD4, PITPNB, LUZP1, SSPN,
CD58, CAMSAP2, TOMM70, ZNF671, ACTR2, SIAH1, AMER1, DCUN1D1, XBP1, PPP1R15B, POLK, DYM, ATAD2B, NCOA7, WDFY1, VCPKMT, VAPB, PABIR1, RAB30, PHF20L1, ZNF24, ELMOD2, POLR1F, ATR
